DNA damage response
Macaca mulatta, Gene Ontology annotations

Any process that results in a change in state or activity of a cell (in terms of movement, secretion, enzyme production, gene expression, etc.) as a result of a stimulus indicating damage to its DNA from environmental insults or errors during metabolism.

Identifier: GO:0006974
Synonyms: cellular DNA damage response; cellular response to DNA damage stimulus; response to genotoxic stress
Parent terms: is a cellular response to stress
Child terms with annotated genes: DNA repair (362); DNA damage tolerance (27); intrinsic apoptotic signaling pathway in response to DNA damage (48); signal transduction in response to DNA damage (114); telomere maintenance in response to DNA damage (9); DNA repair-dependent chromatin remodeling (22); broken chromosome clustering (2)
Aspect: biological process
Further genes annotated only to more specific terms: 368
Evidence codes: IBA biological aspect of ancestor; IEA electronic annotation; ISS sequence or structural similarity

Genes annotated directly (4):
- NKX3-1 (NK3 homeobox 1): involved in, IEA; ISS
- TP53 (tumor protein p53): involved in, ISS
- CCND1 (cyclin D1): involved in, IEA; ISS
- MYC (MYC proto-oncogene, bHLH transcription factor): involved in, IEA; ISS

Genes annotated directly: involved in, IEA (181):
A0A1D5QVW9, A0A5F8AB41, ABL1, ACER2, AFF1, AIM2, ALKBH7, ALKBH8, ANKLE1, APC, APLF, ATF2, ATM, ATR, BABAM2, BATF, BCL2, BCL3, BCL6, BCLAF1, BLM, BOD1L1, BRCA1, BRCA2, BRSK1,
CASP9, CBX1, CBX3, CBX5, CCND2, CDK1, CIB1, CIP2A, CTLA4, CYREN, DCUN1D5, DDB1, DDX11, DGCR8, DTL, DYRK2, ERCC6L2, ERCC8, FAM111A, FANCG, FANCL, FBH1, FBXO31, FBXO45, FBXO5,
FLYWCH1, FMN2, FOXP1, GCNA, GFI1, GNL1, HMCES, HPF1, HROB, IKBKG, INIP, INO80, INTS3, ITSN2, KAT5, LOC695847, LOC712294, MAPK15, MAPKAPK2, MBD4, MCM10, MCM7, MCM8, MCM9, METTL3,
MORC2, MRNIP, MSL2, MTREX, NABP1, NABP2, NBN, NEIL1, NEIL2, NFAT5, NFATC2, NIPBL, NOP53, NPAS2, NSMCE1, NSMCE4A, NUPR2, PAK1, PARP1, PARP2, PAXX, PCLAF, PHF13, PIAS1, PIDD1,
PMAIP1, PNKP, POLB, POLI, POLK, POLQ, PRAP1, PRKCD, PRKDC, PRMT1, PSEN1, PSME4, RAD17, RAD18, RAD51, RAD51AP1, RAD9A, RBBP6, RBM24, RBX1, REV3L, RFWD3, RIF1, RNF168, RNF169,
RNF8, RPS3, SAMHD1, SETX, SIRT4, SIRT7, SMARCAL1, SMC6, SPDYA, SPIDR, SPINDOC, SPRTN, STK38, STXBP4, TAF1, TANK, TAOK1, TAOK2, TAOK3, TFDP3, TIMELESS, TOP2A, TOPBP1, TOPORS, TP73,
TRAIP, TRIM28, TRIR, TTC5, UBE2B, UBQLN4, UBR5, UFL1, USP10, USP16, USP47, USP51, VAV3, VCP, VCPIP1, WAC, WDR48, WDR76, WRN, WRNIP1, XIAP, XRCC5, YAP1, ZBTB1, ZBTB38,
ZBTB4, ZBTB40, ZC3H12A, ZDHHC20, ZNF432, ZRANB3

Genes annotated directly: involved in, IBA (20):
- UBA6 (ubiquitin like modifier activating enzyme 6)
- POLE3 (DNA polymerase epsilon 3, accessory subunit)
- FBXW4 (F-box and WD repeat domain containing 4)
- MBTPS2 (membrane bound transcription factor peptidase, site 2)
- DCPH1 (damage control phosphatase 1)
- UBA7 (ubiquitin like modifier activating enzyme 7)
- FANCF (FA complementation group F)
- PLK5 (polo like kinase 5 (inactive))
- TRIP12 (thyroid hormone receptor interactor 12)
- IGHMBP2 (immunoglobulin mu DNA binding protein 2)
- PPP4R3B (protein phosphatase 4 regulatory subunit 3B)
- VRK3 (VRK serine/threonine kinase 3)
- F7BNB2
- FAAP20 (FA core complex associated protein 20)
- FANCI (FA complementation group I)
- CSNK2A2 (casein kinase 2 alpha 2)
- PPP4R3A (protein phosphatase 4 regulatory subunit 3A)
- CUL4B (cullin 4B)
- SHPRH (SNF2 histone linker PHD RING helicase)
- VRK2 (VRK serine/threonine kinase 2)

Genes annotated directly: involved in, IEA; IBA (7):
- ZDHHC16 (zinc finger DHHC-type palmitoyltransferase 16)
- UBA1 (ubiquitin like modifier activating enzyme 1)
- LYN (LYN proto-oncogene, Src family tyrosine kinase)
- KIN (Kin17 DNA and RNA binding protein)
- UBE2T (ubiquitin conjugating enzyme E2 T)
- VRK1 (VRK serine/threonine kinase 1)
- CUL4A (cullin 4A)

Genes annotated directly: involved in, IBA; IEA (27):
- APBB1 (amyloid beta precursor protein binding family B member 1)
- BAZ1B (bromodomain adjacent to zinc finger domain 1B)
- BRAT1 (BRCA1 associated ATM activator 1)
- CDKN1A (cyclin dependent kinase inhibitor 1A)
- CDKN2AIP (CDKN2A interacting protein)
- CGAS (cyclic GMP-AMP synthase)
- CHCHD6 (coiled-coil-helix-coiled-coil-helix domain containing 6)
- CHD1L (chromodomain helicase DNA binding protein 1 like)
- ETAA1 (ETAA1 activator of ATR kinase)
- H2AX (H2A.X variant histone)
- HELB (DNA helicase B)
- MACROD1 (mono-ADP ribosylhydrolase 1)
- MACROD2 (mono-ADP ribosylhydrolase 2)
- MDC1 (mediator of DNA damage checkpoint 1)
- MEN1 (menin 1)
- NEK4 (NIMA related kinase 4)
- OARD1 (O-acyl-ADP-ribose deacylase 1)
- PAXIP1 (PAX interacting protein 1)
- PLK3 (polo like kinase 3)
- SIRT1 (sirtuin 1)
- SLF1 (SMC5-SMC6 complex localization factor 1)
- SLF2 (SMC5-SMC6 complex localization factor 2)
- SMG1 (SMG1 nonsense mediated mRNA decay associated PI3K related kinase)
- STK11 (serine/threonine kinase 11)
- SUSD6 (sushi domain containing 6)
- TIPIN (TIMELESS interacting protein)
- YY1 (YY1 transcription factor)
